Organism: Homo sapiens
Source: Harmonizome dataset GAD Gene-Disease Associations
Set type: disease
Association: gene-disease associations curated from genetic association studies
Measurement: genetic association by data aggregation from genome-wide association and other genetic association studies

Genes (7):
CFH, CFB, THBD, C3, CFI, CFHR5, CD46

Gene list: haemolytic-uraemic syndrome; hemolytic-uremic syndrome
disease cluster belonging to disease group unknown (Genetic Association Database)
